# MET

Organism: Homo sapiens
Source: Harmonizome dataset PhosphoSitePlus Substrates of Kinases
Set type: kinase
Association: substrate-kinase associations from low-throughput or high-throughput phosphoproteomics data
Measurement: association by data aggregation

MET proto-oncogene, receptor tyrosine kinase. The proto-oncogene MET product is the hepatocyte growth factor receptor and encodes tyrosine-kinase activity. The primary single chain precursor protein is post-translationally cleaved to produce the alpha and beta subunits, which are disulfide linked to form the mature receptor. Various mutations in the MET gene are associated with papillary renal carcinoma. Two transcript variants encoding different isoforms have been found for this gene. [provided by RefSeq, Jul 2008] (NCBI Entrez Gene Database, 4233)

Genes (5):
- GAB1 (GRB2 associated binding protein 1)
- MET (MET proto-oncogene, receptor tyrosine kinase)
- MST1R (macrophage stimulating 1 receptor)
- PTK2 (protein tyrosine kinase 2)
- SHC1 (SHC adaptor protein 1)

Link: http://www.ncbi.nlm.nih.gov/gene/4233
